Organism: Mus musculus
Source: RegNetwork

Targets (19):
- Eif4g3 (eukaryotic translation initiation factor 4 gamma, 3)
- Ndn (necdin, MAGE family member)
- Zfand6 (zinc finger, AN1-type domain 6)
- Phip (pleckstrin homology domain interacting protein)
- Cacna1g (calcium channel, voltage-dependent, T type, alpha 1G subunit)
- Fos (Fos proto-oncogene, AP-1 transcription factor subunit)
- Cops2 (COP9 signalosome subunit 2)
- Ap3s1 (adaptor-related protein complex 3, sigma 1 subunit)
- Brpf1 (bromodomain and PHD finger containing, 1)
- Phka2 (phosphorylase kinase alpha 2)
- Ttc14 (tetratricopeptide repeat domain 14)
- Ncor1 (nuclear receptor co-repressor 1)
- Hmgb2 (high mobility group box 2)
- Khdrbs3 (KH domain containing, RNA binding, signal transduction associated 3)
- Canx (calnexin)
- Rnf103 (ring finger protein 103)
- Slc25a1 (solute carrier family 25 (mitochondrial carrier, citrate transporter), member 1)
- Kcmf1 (potassium channel modulatory factor 1)
- Urm1 (ubiquitin related modifier 1)

Regulator: mmu-miR-191-3p
